Organism: Mus musculus
Source: miEAA, GO Annotations indirect mature

microRNAs (194):
mmu-miR-15b-5p mmu-miR-3089-5p mmu-miR-208a-3p mmu-miR-1188-5p mmu-miR-19b-3p mmu-miR-297b-5p mmu-miR-149-5p mmu-miR-466n-5p mmu-miR-302b-3p mmu-miR-1192 mmu-miR-421-3p mmu-miR-18b-5p mmu-miR-129-1-3p mmu-miR-362-3p mmu-miR-335-3p mmu-miR-5101 mmu-miR-669p-5p mmu-miR-302d-3p mmu-miR-542-3p mmu-miR-3105-3p mmu-miR-466i-3p mmu-miR-22-3p mmu-miR-466f-3p mmu-miR-466i-5p mmu-miR-878-5p
mmu-miR-20a-5p mmu-miR-181a-5p mmu-miR-1904 mmu-miR-1942 mmu-miR-3071-5p mmu-miR-204-5p mmu-miR-466e-3p mmu-miR-669n mmu-miR-291a-3p mmu-miR-466d-5p mmu-miR-155-5p mmu-miR-329-3p mmu-miR-499-5p mmu-miR-338-3p mmu-miR-124-3p mmu-miR-876-5p mmu-miR-541-5p mmu-miR-3064-5p mmu-miR-5125 mmu-miR-694 mmu-miR-743b-3p mmu-miR-15a-5p mmu-miR-466h-5p mmu-miR-3082-5p mmu-miR-21a-5p
mmu-miR-294-3p mmu-miR-703 mmu-miR-713 mmu-let-7b-5p mmu-miR-494-3p mmu-miR-297b-3p mmu-miR-27a-3p mmu-miR-344d-3p mmu-miR-2136 mmu-miR-223-3p mmu-miR-466j mmu-miR-669b-5p mmu-miR-669f-3p mmu-miR-374b-5p mmu-miR-3102-3p mmu-miR-1907 mmu-miR-105 mmu-miR-500-3p mmu-miR-466m-5p mmu-miR-875-3p mmu-miR-497a-5p mmu-miR-106b-5p mmu-miR-5123 mmu-miR-297c-5p mmu-miR-323-3p
mmu-miR-9-5p mmu-miR-377-3p mmu-miR-3100-3p mmu-miR-338-5p mmu-miR-429-3p mmu-miR-466d-3p mmu-miR-135a-5p mmu-miR-344c-3p mmu-miR-3093-5p mmu-miR-669f-5p mmu-miR-764-5p mmu-miR-669l-5p mmu-miR-19a-3p mmu-miR-362-5p mmu-miR-466a-3p mmu-miR-466q mmu-miR-466a-5p mmu-miR-759 mmu-miR-3098-3p mmu-miR-668-3p mmu-miR-693-3p mmu-miR-1187 mmu-miR-132-3p mmu-miR-1199-5p mmu-miR-425-5p
mmu-miR-370-3p mmu-miR-669m-3p mmu-miR-669m-5p mmu-miR-190a-5p mmu-miR-1264-3p mmu-miR-1894-5p mmu-miR-99b-5p mmu-miR-672-3p mmu-miR-10b-5p mmu-miR-129-2-3p mmu-miR-3085-3p mmu-miR-136-5p mmu-miR-466f-5p mmu-miR-449a-5p mmu-miR-503-5p mmu-miR-302a-3p mmu-miR-654-3p mmu-miR-150-5p mmu-miR-467g mmu-miR-7b-5p mmu-miR-5104 mmu-miR-344e-3p mmu-miR-34b-5p mmu-miR-497b mmu-miR-140-3p
mmu-miR-501-3p mmu-miR-29b-3p mmu-miR-322-5p mmu-miR-543-3p mmu-miR-24-3p mmu-miR-495-3p mmu-miR-706 mmu-miR-34a-5p mmu-miR-383-5p mmu-miR-124-5p mmu-miR-18a-5p mmu-miR-669c-3p mmu-miR-218-5p mmu-miR-301b-3p mmu-miR-3065-5p mmu-miR-669a-5p mmu-miR-467a-5p mmu-miR-692 mmu-miR-467f mmu-miR-320-3p mmu-miR-17-5p mmu-miR-16-5p mmu-miR-582-5p mmu-miR-1941-5p mmu-miR-363-5p
mmu-miR-96-5p mmu-miR-709 mmu-miR-5127 mmu-miR-30e-5p mmu-miR-135b-5p mmu-miR-129-5p mmu-miR-195a-5p mmu-miR-10a-5p mmu-miR-3110-5p mmu-miR-704 mmu-miR-743a-3p mmu-miR-1195 mmu-miR-3470a mmu-miR-208b-3p mmu-miR-219a-5p mmu-miR-342-3p mmu-miR-466k mmu-miR-297a-5p mmu-miR-679-3p mmu-miR-1931 mmu-miR-339-5p mmu-miR-23a-3p mmu-miR-410-3p mmu-miR-484 mmu-miR-140-5p
mmu-miR-26a-5p mmu-miR-466p-5p mmu-miR-666-3p mmu-miR-5126 mmu-miR-295-3p mmu-miR-188-5p mmu-miR-298-5p mmu-miR-466e-5p mmu-miR-369-3p mmu-miR-211-5p mmu-miR-340-5p mmu-miR-758-3p mmu-miR-145a-5p mmu-miR-210-3p mmu-miR-466n-3p mmu-miR-344-3p mmu-miR-466l-5p mmu-miR-122-5p mmu-miR-324-3p

microRNA set: post-embryonic development (GO:0009791)
